GO term: basophil homeostasis
Species: Rattus norvegicus
Database: Gene Ontology annotations
Description: The process of regulating the proliferation and elimination of basophils such that the total number of basophils within a whole or part of an organism is stable over time in the absence of an outside stimulus.
Identifier: GO:1990960
Synonyms: basophilic leucocyte homeostasis
Parent terms: is a leukocyte homeostasis; is a myeloid cell homeostasis
Aspect: biological process
Evidence codes: IMP mutant phenotype

Genes annotated directly (1):
- Mpl (MPL proto-oncogene, thrombopoietin receptor): involved in, IMP PMID:10606160
